Organism: Rattus norvegicus
Source: Rat Genome Database disease ontology annotations
Evidence codes: ISO sequence orthology

Genes annotated directly (1):
- Upb1: ISO from CTD; ISO from OMIM; ISO from ClinVar PMID:11783491

Disease: Beta-Ureidopropionase Deficiency
Identifier: DOID:9000223
Synonyms: DEFICIENCY OF BETA-UREIDOPROPIONASE; UPB1D; UPB1-RELATED CONDITION
Parent terms: is a movement disease; is a purine-pyrimidine metabolic disorder; is a Multiple Abnormalities; is a brain disease
